# Keratoconjunctivitis Sicca

Organism: Homo sapiens
Source: DisGeNET, all sources
Class: Disease or Syndrome

Score 0.1 to 0.3 (39):
FAS, B2M, C4A, CCR1, ERCC2, ERCC3, FOXE3, GJB2, GSN, GTF2E2, HLA-B, HLA-DRB1, IL10, IL12A, LBR, LMNA, MAB21L1, MEFV, SCN8A, SCN9A, STAT4, TLR4, RNF113A, KLRC4, ZMPSTE24,
AFG3L2, NLRP1, ERAP1, RNF125, IARS2, BTNL2, NOD2, TUBB6, ADSS1, MPLKIP, IL23R, UBAC2, GTF2H5, IL12A-AS1

Score below 0.1, mostly text-mined (51):
TNF IL4 MMP9 SLC11A1 TBCE FAM111A AIRE SERPING1 CST4 ATN1 EGF ESR1 IFNG IL1A IL6 CXCL8 IL17A IL18 ITGAL ITGAX ITGB2 MUC5AC PAX6 PPARG RPE65
CXCL6 SFRP1 SMN1 SMN2 TRIM21 RO60 SSB TGFB1 THBS1 TLR2 UVRAG LEPQTL1 SYMPK TP63 SPHK1 SOCS3 KLF4 CKAP4 BRD1 LEF1 PBK REG4 NLRP3 MIR184 MIR205
HIF1A-AS1

UMLS: C0022575
